Organism: Homo sapiens
Source: DGIdb

Targets (4):
- CDC7 (cell division cycle 7): inhibitor; GuideToPharmacology
- CLK1 (CDC like kinase 1): inhibitor; GuideToPharmacology
- GSK3B (glycogen synthase kinase 3 beta): inhibitor; GuideToPharmacology
- PIM1 (Pim-1 proto-oncogene, serine/threonine kinase): inhibitor; GuideToPharmacology

Compound: COMPOUND 2 [PMID: 22560567]
